mmu-miR-183-5p
Mus musculus, Enrichr library miRTarBase 2017

Set type: experimentally supported targets of a microRNA
Resource: http://mirtarbase.mbc.nctu.edu.tw/

Genes (10):
Fzd1, Kalrn, Lrp6, Naaa, Nudcd3, Prex2, Sdc2, Slc35a1, Taok1, Zeb2
